Set: mmu-miR-381-3p
Species: Mus musculus
Database: Enrichr library miRTarBase 2017
Set type: experimentally supported targets of a microRNA
Resource: http://mirtarbase.mbc.nctu.edu.tw/

Genes (38):
- Acr (acrosin prepropeptide)
- Alg6 (ALG6 alpha-1,3-glucosyltransferase)
- B3gnt2 (UDP-GlcNAc:betaGal beta-1,3-N-acetylglucosaminyltransferase 2)
- Bdnf (brain derived neurotrophic factor)
- Casp8 (caspase 8)
- Cdk7 (cyclin dependent kinase 7)
- Cecr2 (CECR2, histone acetyl-lysine reader)
- Cntn1 (contactin 1)
- Crebrf (CREB3 regulatory factor)
- Foxq1 (forkhead box Q1)
- Igsf3 (immunoglobulin superfamily, member 3)
- Il5ra (interleukin 5 receptor, alpha)
- Ing3 (inhibitor of growth family, member 3)
- Irak4 (interleukin-1 receptor-associated kinase 4)
- Kbtbd2 (kelch repeat and BTB (POZ) domain containing 2)
- mt-Tp (tRNA proline, mitochondrial)
- Myf5 (myogenic factor 5)
- Nedd4l (neural precursor cell expressed, developmentally down-regulated gene 4-like)
- Npr3 (natriuretic peptide receptor 3)
- Tec (tec protein tyrosine kinase)
- Or52n4 (olfactory receptor family 52 subfamily N member 4)
- Paxbp1 (PAX3 and PAX7 binding protein 1)
- Pik3r1 (phosphoinositide-3-kinase regulatory subunit 1)
- Pkib (protein kinase inhibitor beta, cAMP dependent, testis specific)
- Rab3gap2 (RAB3 GTPase activating protein subunit 2)
- Rasa2 (RAS p21 protein activator 2)
- Scoc (short coiled-coil protein)
- Slc35a3 (solute carrier family 35 (UDP-N-acetylglucosamine (UDP-GlcNAc) transporter), member 3)
- Spry1 (sprouty RTK signaling antagonist 1)
- Tfap2b (transcription factor AP-2 beta)
- Thnsl1 (threonine synthase-like 1 (bacterial))
- Tmc7 (transmembrane channel-like gene family 7)
- Tox4 (TOX high mobility group box family member 4)
- Trak2 (trafficking protein, kinesin binding 2)
- Vegfa (vascular endothelial growth factor A)
- Zbtb8b (zinc finger and BTB domain containing 8b)
- ZNF558
- ZNF780B
